GO term: regulation of corticotropin-releasing hormone secretion
Species: Homo sapiens
Database: Gene Ontology annotations
Description: Any process that modulates the frequency, rate or extent of corticotropin-releasing hormone secretion.
Identifier: GO:0043397
Synonyms: regulation of corticotropin-releasing factor secretion; regulation of CRF secretion; regulation of CRH secretion
Parent terms: is a regulation of peptide hormone secretion
Regulates: regulates corticotropin-releasing hormone secretion
Child terms with annotated genes: positive regulation of corticotropin-releasing hormone secretion (2)
Aspect: biological process
Evidence codes: IEA electronic annotation; ISS sequence or structural similarity

Genes annotated directly (1):
- HTR2C (5-hydroxytryptamine receptor 2C): involved in, ISS; IEA

Further genes annotated to more specific terms (2):
- TNFSF11 (TNF superfamily member 11)
- ECRG4 (ECRG4 augurin precursor)
